# DNA strand elongation involved in DNA replication

Organism: Dictyostelium discoideum
Source: Gene Ontology annotations
Aspect: biological process
Evidence codes: IBA biological aspect of ancestor; IEA electronic annotation

The process in which an existing DNA strand is extended by activities including the addition of nucleotides to the 3' end of the strand, complementary to an existing template, as part of DNA replication.

Genes annotated directly (2):
- rfc2 (replication factor C subunit): involved in, IEA
- rfc3 (replication factor C subunit): involved in, IEA

Genes annotated directly: involved in, IBA (5):
- DDB_G0294609 (hypothetical protein)
- mcm3 (MCM family protein)
- mcm4 (MCM family protein)
- mcm7 (MCM family protein)
- polD2 (DNA polymerase delta subunit 2)

Further genes annotated to more specific terms (12):
- DDB_G0276867 (proliferating cell nuclear antigen family protein)
- DDB_G0283189 (hypothetical protein)
- DDB_G0291872 (PARP-type zinc finger-containing protein)
- gins1 (GINS complex subunit 1)
- lig1 (DNA ligase I)
- lig3 (BRCT domain-containing protein)
- pcna (proliferating cell nuclear antigen)
- polA1 (DNA polymerase alpha catalytic subunit)
- rfc1 (replication factor C subunit)
- rfc4 (replication factor C subunit)
- rfc5 (replication factor C subunit)
- ybl1 (DNA polymerase epsilon p17 subunit 3)

Identifier: GO:0006271
Synonyms: DNA replication elongation
Parent terms: is a DNA strand elongation; part of DNA-templated DNA replication
Child terms with annotated genes: leading strand elongation (10); lagging strand elongation (6); DNA strand elongation involved in cell cycle DNA replication (1)
